notch signaling pathway
Homo sapiens, Harmonizome dataset GO Biological Process Annotations 2015

A series of molecular signals initiated by the binding of an extracellular ligand to the receptor Notch on the surface of a target cell, and ending with regulation of a downstream cellular process, e.g. transcription. (Gene Ontology, GO_0007219)

Link: http://amigo.geneontology.org/amigo/term/GO:0007219
Set type: biological process

Genes (130):
- LFNG (LFNG O-fucosylpeptide 3-beta-N-acetylglucosaminyltransferase)
- DTX2 (deltex E3 ubiquitin ligase 2)
- TLE2 (TLE family member 2, transcriptional corepressor)
- HOXD3 (homeobox D3)
- CDK6 (cyclin dependent kinase 6)
- HDAC7 (histone deacetylase 7)
- KAT2B (lysine acetyltransferase 2B)
- PSENEN (presenilin enhancer, gamma-secretase subunit)
- HDAC10 (histone deacetylase 10)
- SKP1 (S-phase kinase associated protein 1)
- NOTCH1 (notch receptor 1)
- UBC (ubiquitin C)
- EPN2 (epsin 2)
- MIB1 (MIB E3 ubiquitin protein ligase 1)
- HDAC5 (histone deacetylase 5)
- CNTN6 (contactin 6)
- MIB2 (MIB E3 ubiquitin protein ligase 2)
- CREB1 (cAMP responsive element binding protein 1)
- NOTCH4 (notch receptor 4)
- CDK8 (cyclin dependent kinase 8)
- DLL3 (delta like canonical Notch ligand 3)
- WDR12 (WD repeat domain 12)
- POGLUT1 (protein O-glucosyltransferase 1)
- BMP2 (bone morphogenetic protein 2)
- RITA1 (RBPJ interacting and tubulin associated 1)
- TLE4 (TLE family member 4, transcriptional corepressor)
- NOTCH3 (notch receptor 3)
- EPN1 (epsin 1)
- NEUROD4 (neuronal differentiation 4)
- CCND1 (cyclin D1)
- MAML2 (mastermind like transcriptional coactivator 2)
- SNAI1 (snail family transcriptional repressor 1)
- TLE3 (TLE family member 3, transcriptional corepressor)
- DLL4 (delta like canonical Notch ligand 4)
- RPS27A (ribosomal protein S27a)
- DTX3 (deltex E3 ubiquitin ligase 3)
- TLE1 (TLE family member 1, transcriptional corepressor)
- HDAC9 (histone deacetylase 9)
- TP53 (tumor protein p53)
- MDK (midkine)
- HIF1A (hypoxia inducible factor 1 subunit alpha)
- NLE1 (notchless homolog 1)
- IFT74 (intraflagellar transport 74)
- RBX1 (ring-box 1)
- AGO4 (argonaute RISC component 4)
- POFUT1 (protein O-fucosyltransferase 1)
- DNER (delta/notch like EGF repeat containing)
- TBL1X (transducin beta like 1 X-linked)
- ASCL1 (achaete-scute family bHLH transcription factor 1)
- B4GALT1 (beta-1,4-galactosyltransferase 1)
- MESP2 (mesoderm posterior bHLH transcription factor 2)
- TNRC6C (trinucleotide repeat containing adaptor 6C)
- CUL1 (cullin 1)
- FURIN (furin, paired basic amino acid cleaving enzyme)
- CCNC (cyclin C)
- RBPJ (recombination signal binding protein for immunoglobulin kappa J region)
- NOTCH2 (notch receptor 2)
- MOV10 (Mov10 RNA helicase)
- JAG2 (jagged canonical Notch ligand 2)
- FOXC2 (forkhead box C2)
- FCER2 (Fc epsilon receptor II)
- NCOR2 (nuclear receptor corepressor 2)
- PSEN1 (presenilin 1)
- APH1A (aph-1A gamma-secretase subunit)
- ADAM17 (ADAM metallopeptidase domain 17)
- HDAC3 (histone deacetylase 3)
- HES1 (hes family bHLH transcription factor 1)
- UBA52 (ubiquitin A-52 residue ribosomal protein fusion product 1)
- HES7 (hes family bHLH transcription factor 7)
- DLK1 (delta like non-canonical Notch ligand 1)
- CHAC1 (ChaC glutathione specific gamma-glutamylcyclotransferase 1)
- ZNF423 (zinc finger protein 423)
- DTX1 (deltex E3 ubiquitin ligase 1)
- TFDP2 (transcription factor Dp-2)
- HES5 (hes family bHLH transcription factor 5)
- JAG1 (jagged canonical Notch ligand 1)
- MYC (MYC proto-oncogene, bHLH transcription factor)
- SPEN (spen family transcriptional repressor)
- UBB (ubiquitin B)
- ADAM10 (ADAM metallopeptidase domain 10)
- IFT172 (intraflagellar transport 172)
- SNW1 (SNW domain containing 1)
- E2F1 (E2F transcription factor 1)
- HEY1 (hes related family bHLH transcription factor with YRPW motif 1)
- TNRC6A (trinucleotide repeat containing adaptor 6A)
- NUMB (NUMB endocytic adaptor protein)
- ARRB2 (arrestin beta 2)
- ITCH (itchy E3 ubiquitin protein ligase)
- FOXC1 (forkhead box C1)
- NEURL1B (neuralized E3 ubiquitin protein ligase 1B)
- ETV2 (ETS variant transcription factor 2)
- TMEM100 (transmembrane protein 100)
- NCSTN (nicastrin)
- TBL1XR1 (TBL1X/Y related 1)
- GZMB (granzyme B)
- NEURL1 (neuralized E3 ubiquitin protein ligase 1)
- HDAC1 (histone deacetylase 1)
- SEL1L (SEL1L adaptor subunit of SYVN1 ubiquitin ligase)
- APP (amyloid beta precursor protein)
- TP63 (tumor protein p63)
- RIPPLY1 (ripply transcriptional repressor 1)
- EP300 (EP300 lysine acetyltransferase)
- GALNT11 (polypeptide N-acetylgalactosaminyltransferase 11)
- ARRB1 (arrestin beta 1)
- MAML1 (mastermind like transcriptional coactivator 1)
- TFDP1 (transcription factor Dp-1)
- HEY2 (hes related family bHLH transcription factor with YRPW motif 2)
- AGO3 (argonaute RISC catalytic component 3)
- PSEN2 (presenilin 2)
- NCOR1 (nuclear receptor corepressor 1)
- IL2RA (interleukin 2 receptor subunit alpha)
- CREBBP (CREB binding lysine acetyltransferase)
- DLL1 (delta like canonical Notch ligand 1)
- E2F3 (E2F transcription factor 3)
- TNRC6B (trinucleotide repeat containing adaptor 6B)
- AGO2 (argonaute RISC catalytic component 2)
- RIPPLY2 (ripply transcriptional repressor 2)
- MESP1 (mesoderm posterior bHLH transcription factor 1)
- CNTN1 (contactin 1)
- AGO1 (argonaute RISC component 1)
- DTX4 (deltex E3 ubiquitin ligase 4)
- MAML3 (mastermind like transcriptional coactivator 3)
- NKAP (NFKB activating protein)
- APH1B (aph-1B gamma-secretase subunit)
- IFT88 (intraflagellar transport 88)
- FBXW7 (F-box and WD repeat domain containing 7)
- HEYL (hes related family bHLH transcription factor with YRPW motif like)
- SNAI2 (snail family transcriptional repressor 2)
- GMDS (GDP-mannose 4,6-dehydratase)
- ITGB1BP1 (integrin subunit beta 1 binding protein 1)
